Relations of Homo sapiens WDR48 in curated interaction databases, through Pathway Commons

WDR48 interacts with AHCYL1 (IntAct/BioGRID) [PMID 19615732]; AHCYL2 (IntAct/BioGRID) [PMID 19615732]; AKT1 (BioGRID) [PMID 35831314]; AP3M1 (IntAct/BioGRID) [PMID 19615732]; AR (BioGRID) [PMID 26462181]; ARHGEF10 (IntAct/BioGRID) [PMID 19615732]; ASIC4 (BioGRID) [PMID 33961781]; ATAD5 (BioGRID) [PMID 20147293, 21896657, 27239033]; ATG16L1 (BioGRID) [PMID 30196744]; BASP1 (BioGRID) [PMID 26344197]; BCR (IntAct/BioGRID) [PMID 19615732]; BOP1 (IntAct/BioGRID) [PMID 19615732]; BRCA1 (BioGRID) [PMID 19615732]; BRD2 (BioGRID) [PMID 31753913]; BRD4 (BioGRID) [PMID 31753913]; C11orf58 (IntAct/BioGRID) [PMID 19615732]; C1QBP (BioGRID) [PMID 31536960]; CCNF (BioGRID) [PMID 33729478]; CCT2 (BioGRID) [PMID 33961781]; CCT8 (IntAct/BioGRID) [PMID 24981860]; CENPV (IntAct/BioGRID) [PMID 24981860]; CIRBP (IntAct/BioGRID) [PMID 24981860]; CLASP2 (BioGRID) [PMID 35271311]; CRTAP (IntAct/BioGRID) [PMID 19615732]; CSNK2A1 (IntAct/BioGRID) [PMID 19615732].
WDR48 interacts with CSNK2A2 (IntAct/BioGRID) [PMID 19615732]; CSNK2B (IntAct/BioGRID) [PMID 19615732]; CTNND1 (IntAct/BioGRID) [PMID 19615732]; CUL3 (BioGRID) [PMID 25011449]; CUL4B (IntAct/BioGRID) [PMID 19615732]; DACT2 (BioGRID) [PMID 33961781]; DCAF4 (BioGRID) [PMID 30945288]; DDRGK1 (BioGRID) [PMID 32807901]; DDX54 (IntAct/BioGRID) [PMID 24981860]; DKC1 (IntAct/BioGRID) [PMID 19615732]; DMWD (IntAct/BioGRID) [PMID 19615732]; DVL2 (BioGRID) [PMID 36398662]; EIF3A (IntAct/BioGRID) [PMID 19615732]; EIF3F (BioGRID) [PMID 19615732]; EIF3H (IntAct/BioGRID) [PMID 19615732]; FANCD2 (BioGRID) [PMID 35831314]; FANCI (BioGRID) [PMID 21896657, 27239033, 35703356, 35831314]; FAXC (BioGRID) [PMID 33961781]; FBXL7 (BioGRID) [PMID 24035498]; GORASP1 (BioGRID) [PMID 33961781]; GPBP1L1 (BioGRID) [PMID 33961781]; GPN1 (IntAct/BioGRID) [PMID 19615732]; GPN3 (IntAct/BioGRID) [PMID 19615732]; H2AZ1 (BioGRID) [PMID 35271311]; H2BC21 (BioGRID) [PMID 35271311].
WDR48 interacts with HERC2 (IntAct) [PMID 29426014]; HLA-B (IntAct) [PMID 17353931]; HMGN2 (BioGRID) [PMID 35831314]; ID1 (BioGRID) [PMID 32594826]; IGDCC4 (BioGRID) [PMID 33961781]; ITCH (BioGRID) [PMID 22778262]; IWS1 (IntAct/BioGRID) [PMID 19615732]; JMJD6 (IntAct/BioGRID) [PMID 28514442, 33961781]; KDM4A (IntAct/BioGRID) [PMID 19615732]; KPNA1 (BioGRID) [PMID 33961781]; KPNB1 (BioGRID) [PMID 35271311]; MAP1LC3B (IntAct) [PMID 20562859]; MAP4 (BioGRID) [PMID 35831314]; MGARP (BioGRID) [PMID 33961781]; MKI67 (IntAct/BioGRID) [PMID 26949251]; MYC (BioGRID) [PMID 36403194]; MYCBP2 (IntAct/BioGRID) [PMID 19615732]; NAF1 (IntAct/BioGRID) [PMID 19615732]; NELFE (IntAct/BioGRID) [PMID 19615732]; NFAT5 (BioGRID) [PMID 31376680]; NFATC1 (BioGRID) [PMID 27637333]; NFATC2 (BioGRID) [PMID 27637333]; NHP2 (IntAct/BioGRID) [PMID 19615732]; NMRAL1 (BioGRID) [PMID 31796584]; NOP10 (IntAct/BioGRID) [PMID 19615732].
WDR48 interacts with NOP16 (IntAct/BioGRID) [PMID 24981860]; NTRK1 (BioGRID) [PMID 25921289]; OPALIN (BioGRID) [PMID 33961781]; P3H1 (IntAct/BioGRID) [PMID 19615732]; PABIR2 (IntAct/BioGRID) [PMID 19615732]; PAXIP1 (BioGRID) [PMID 22990118]; PCNA (BioGRID) [PMID 18082604]; PHLPP1 (IntAct/BioGRID) [PMID 19615732, 24145035, 25216524, 27463890, 27880917, 33397691]; PHLPP2 (IntAct/BioGRID) [PMID 19615732, 25216524, 27463890, 27880917, 28330616]; PLEKHA4 (BioGRID) [PMID 31091453]; PNMA2 (BioGRID) [PMID 33961781]; POLR2G (IntAct/BioGRID) [PMID 19615732]; POLR2I (IntAct/BioGRID) [PMID 19615732]; PPIB (IntAct/BioGRID) [PMID 19615732]; PPP1R9A (IntAct/BioGRID) [PMID 19615732]; PPP1R9B (IntAct/BioGRID) [PMID 19615732, 34591612]; PRNP (BioGRID) [PMID 36543142]; PSMA3 (BioGRID) [PMID 22079093]; PSME3 (IntAct/BioGRID) [PMID 19615732]; PTBP3 (IntAct) [PMID 22575643]; PTGES2 (BioGRID) [PMID 33961781]; RABIF (BioGRID) [PMID 35271311]; RAD51 (BioGRID) [PMID 27239033]; RAD51AP1 (IntAct/BioGRID) [PMID 19615732, 26186194, 27239033, 27463890, 28514442, 29563287 and 1 more]; RELT (BioGRID) [PMID 33961781].
WDR48 interacts with RIPK1 (BioGRID) [PMID 29138248]; RIPK4 (IntAct/BioGRID) [PMID 26972000]; RNF19B (IntAct/BioGRID) [PMID 28514442, 33961781]; S100A2 (BioGRID) [PMID 35831314]; SET (IntAct/BioGRID) [PMID 19615732]; SGO1 (BioGRID) [PMID 33961781]; SHQ1 (IntAct/BioGRID) [PMID 19615732]; SOCS6 (BioGRID) [PMID 28883622]; SPSB2 (BioGRID) [PMID 33961781]; STAU1 (BioGRID) [PMID 36232890]; STK11 (IntAct/BioGRID) [PMID 19615732]; SUPT6H (IntAct/BioGRID) [PMID 19615732]; TARBP1 (IntAct/BioGRID) [PMID 19615732]; TBK1 (BioGRID) [PMID 29138248]; TCOF1 (IntAct/BioGRID) [PMID 19615732]; TP53 (IntAct/BioGRID) [PMID 19615732, 32807901]; TRIM67 (BioGRID) [PMID 36215168]; TRMT11 (IntAct/BioGRID) [PMID 19615732]; TSPYL6 (IntAct/BioGRID) [PMID 28514442, 33961781]; TULP3 (BioGRID) [PMID 33187986]; UBC (BioGRID) [PMID 26388029, 30576655]; UBR5 (IntAct/BioGRID) [PMID 19615732, 28689657]; UIMC1 (IntAct/BioGRID) [PMID 19615732]; ULK1 (BioGRID) [PMID 30335599]; UNC13B (IntAct/BioGRID) [PMID 19615732].
WDR48 interacts with USH1C (IntAct/BioGRID) [PMID 27173435]; USP1 (IntAct/DIP/BioGRID) [PMID 18082604, 19075014, 19615732, 20147293, 22701671, 23116119 and 19 more]; USP12 (IntAct/BioGRID) [PMID 19075014, 19615732, 21183687, 24145035, 24850727, 24981860 and 6 more]; USP46 (IntAct/DIP/BioGRID) [PMID 19075014, 19615732, 21183687, 24850727, 24981860, 25744535 and 6 more]; VBP1 (BioGRID) [PMID 33961781]; VSIG4 (BioGRID) [PMID 33961781]; VSX1 (IntAct/BioGRID) [PMID 35140242]; VSX2 (BioGRID) [PMID 26186194, 33961781]; WAPL (BioGRID) [PMID 31010829]; WDR20 (IntAct/BioGRID) [PMID 19615732, 20147737, 24981860, 26462181, 27463890, 28514442 and 1 more]; WDR70 (IntAct/BioGRID) [PMID 19615732]; WRN (IntAct/BioGRID) [PMID 19615732]; XRCC4 (BioGRID) [PMID 35831314]; YARS1 (BioGRID) [PMID 26344197]; YLPM1 (IntAct/BioGRID) [PMID 19615732]; ZBTB2 (IntAct/BioGRID) [PMID 19615732]; ZBTB33 (IntAct/BioGRID) [PMID 19615732]; ZNF639 (IntAct/BioGRID) [PMID 19615732].
WDR48 is in a complex with AKT1 (CORUM) [PMID 27097374]; FANCD2 (CORUM) [PMID 27097374]; FANCI (CORUM) [PMID 27097374]; PHLPP1 (CORUM) [PMID 27097374]; PHLPP2 (CORUM) [PMID 27097374]; USP1 (CORUM) [PMID 18082604, 19075014, 27097374]; USP12 (CORUM) [PMID 19075014, 20147737]; USP46 (CORUM) [PMID 19075014, 20147737]; WDR20 (CORUM) [PMID 20147737].